# Fanconi anemia complementation group D1

Organism: Mus musculus
Source: Alliance of Genome Resources disease annotations
Evidence codes: IEA electronic annotation; TAS traceable author statement

A Fanconi anemia that has material basis in homozygous or compound heterozygous mutation in the BRCA2 gene on chromosome 13q13.

Associated genes (1):
- Brca2 (breast cancer 2, early onset): implicated via orthology, IEA based on BRCA2 (Hsa) | implicated, TAS (Brca2<tm1Kamc>) PMID:16859999

Identifier: DOID:0111089
Synonyms: FAD1; FANCD1
Parent terms: is a autosomal recessive disease; is a Fanconi anemia
